Cell type: Cancer stem cell, Liver, Hepatobiliary tumor
Species: Homo sapiens
Database: CellMarker 2.0
Papers: Single-Cell Transcriptome Analysis Uncovers Intratumoral Heterogeneity and Underlying Mechanisms for Drug Resistance in Hepatobiliary Tumor Organoids. Advanced science (Weinheim, Baden-Wurttemberg, Germany) 2021 (PMID 34105295)
Tissue: Liver
Condition: Hepatobiliary tumor

Marker genes (6):
- ANPEP (alanyl aminopeptidase, membrane): reported as CD13; experiment (PMID 34105295)
- CD44 (CD44 molecule (IN blood group)): experiment (PMID 34105295)
- SOX9 (SRY-box transcription factor 9): experiment (PMID 34105295)
- EPCAM (epithelial cell adhesion molecule): experiment (PMID 34105295)
- POU5F1 (POU class 5 homeobox 1): reported as OCT4; experiment (PMID 34105295)
- PROM1 (prominin 1): reported as CD133; experiment (PMID 34105295)
